Influenza A virus (A/California/04/2009(H1N1)) HA2 (gene: HA)
Homo sapiens, Enrichr library Virus-Host PPI P-HIPSTer 2020

Set type: human proteins that interact, or are predicted to interact, with a virus or viral protein
Resource: http://phipster.org/

Genes (189):
HNRNPA3, PTBP1, A8MT79, THY1, SYNCRIP, PABPC4, SLIRP, ELAVL3, ALKBH8, KCTD6, SFPQ, SIRPA, CD8A, KCNG4, TRA, SUMO1, PSMB7, TRGV3, HNRNPA1, YWHAB, CD4, GRB2, ELAVL1, CD244, KRT9,
CDK2, NR1H3, SRSF12, RBM8A, RXRA, SUMO2, APP, PDCD1, YWHAH, HSPA8, SIRPB2, TP53, JAML, RBMS2, YWHAG, SART3, RAVER1, TTN, PTBP2, MTA2, CSNK2A1, UBC, CSTF2, SCN2B, RBM15,
SRC, KCNA1, PSME3, BAG3, CD8B, ARHGEF4, CUL3, HNRNPH1, ACTB, ELAVL2, PSMB1, GRSF1, HSPA4, UBD, TUBA1B, YWHAE, PLS3, PILRB, TAPBPL, CD1C, SQSTM1, FCGRT, HRAS, PABPC3, RBM28,
IGSF6, ICOSLG, IGSF8, MSN, HNRNPF, TIAL1, HLA-DMA, TREM2, NPM1, ESR1, EZR, RBM12, HNRNPK, GBP6, FUBP1, CTNNB1, TPM4, EP300, HNRNPL, HNRNPM, TUBB6, ACTA1, HNRNPD, SETD1B, CUL1,
TUBB4B, TRIM28, VSTM2B, NONO, HNRNPR, PABPC1, RBM42, RBM4, SF3B4, TRA2A, KCNA4, GBP3, SCN3B, RBMX, KCNA5, HNRNPDL, PSMD4, SREK1, LARP7, RBMS3, RBM19, YWHAQ, ESRRA, TUBA4A, PTPRK,
RCAN3, RAB5A, PIK3R1, RBM14, PSMA7, NUCLEOLIN, CPSF6, LILRB1, U2AF2, ATM, RBMX2, GBP4, FN1, VPREB3, HLA-DRB3, RAD23B, KCNA3, Q6P2N6, NR1H2, GBP2, HNRNPA0, STAT1, TUBB2A, RBMS1, PPARG,
SFN, CTLA4, SRSF1, SAFB2, HLA-C, B2M, GPA33, STAT3, NIFK, IGSF9, VCAM1, YWHAZ, NCOR2, PTBP3, HNRNPH2, KCND2, EWSR1, ICOS, HLA-A, TRB, AR, HNRNPH3, PUF60, NR3C1, RNPS1,
EIF3G, H2AX, TUBA1A, TIA1, EGFR, FCHO2, HNRNPA1L2, CELF6, TUBA1C, RAVER2, HSPA5, BRCA1, HNRNPA2B1, HNRNPC
